# anandamide 8,9 epoxidase activity (GO:0062187)

Organism: Mus musculus
Source: miEAA, GO Annotations indirect mature

microRNAs (1):
- mmu-miR-122-5p
